Organism: Xenopus tropicalis
Source: Gene Ontology annotations
Aspect: biological process
Evidence codes: IBA biological aspect of ancestor; IEA electronic annotation; ISS sequence or structural similarity

Genes annotated directly (4):
- supt4h1 (SPT4 homolog, DSIF elongation factor subunit): acts upstream of or within, IEA
- zc3h6 (zinc finger CCCH type containing 6): involved in, IBA
- wdr82 (WD repeat domain 82): acts upstream of or within, ISS; IEA
- zc3h4 (zinc finger CCCH-type containing 4): involved in, IBA

Further genes annotated to more specific terms (5):
nelfa, nelfb, nelfcd, nelfe, rnf168

GO term: negative regulation of DNA-templated transcription, elongation
Any process that stops, prevents, or reduces the frequency, rate or extent of transcription elongation, the extension of an RNA molecule after transcription initiation and promoter clearance by the addition of ribonucleotides catalyzed by a DNA-dependent RNA polymerase.
Identifier: GO:0032785
Synonyms: negative regulation of DNA-dependent transcription, elongation; negative regulation of transcription elongation, DNA-dependent
Parent terms: is a regulation of DNA-templated transcription elongation; is a negative regulation of DNA-templated transcription
Regulates: negatively regulates DNA-templated transcription elongation
Child terms with annotated genes: negative regulation of transcription elongation by RNA polymerase II (5)
